autosomal recessive nonsyndromic deafness 125
Danio rerio, Alliance of Genome Resources disease annotations

An autosomal recessive nonsyndromic deafness characterized by congenital nonsyndromic sensorineural hearing loss hat has material basis in homozygous mutation in the GAS2 gene on chromosome 11p14.

Identifier: DOID:0061124
Synonyms: autosomal recessive deafness 125; DFNB125; HEARING LOSS, AUTOSOMAL RECESSIVE 125
Parent terms: is a autosomal recessive nonsyndromic deafness
Evidence codes: IEA electronic annotation

Associated genes (1):
- gas2b (growth arrest specific 2b): implicated via orthology, IEA based on GAS2 (Hsa)
